Organism: Schizosaccharomyces pombe
Source: Gene Ontology annotations
Aspect: cellular component
Evidence codes: IBA biological aspect of ancestor

Genes annotated directly (2):
- atg12 (autophagy-associated ubiquitin-like modifier Atg12): part of, IBA
- atg5 (autophagy-associated protein Atg5): part of, IBA

GO term: Atg12-Atg5-Atg16 complex
A protein complex required for the expansion of the autophagosomal membrane. In budding yeast, this complex consists of Atg12p, Atg5p and Atg16p.
Identifier: GO:0034274
Parent terms: is a transferase complex; part of cytoplasm
